Organism: Mus musculus
Source: Gene Ontology annotations
Aspect: biological process
Evidence codes: IBA biological aspect of ancestor; IEA electronic annotation

Genes annotated directly (1):
- Tkfc (triokinase, FMN cyclase): involved in, IBA

Genes annotated directly: involved in, IEA (4):
Gk Gk2 Gk5 Gpd2

GO term: glycerol catabolic process
The chemical reactions and pathways resulting in the breakdown of glycerol, 1,2,3-propanetriol, a sweet, hygroscopic, viscous liquid, widely distributed in nature as a constituent of many lipids.
Identifier: GO:0019563
Synonyms: glycerol breakdown; glycerol catabolism; glycerol degradation
Parent terms: is a glycerol metabolic process; is a alditol catabolic process
